Organism: Homo sapiens
Source: Enrichr library Jensen DISEASES
Set type: genes associated with a disease
Resource: http://diseases.jensenlab.org/

Genes (9):
- VSX1 (visual system homeobox 1)
- IFITM2 (interferon induced transmembrane protein 2)
- RAB3GAP1 (RAB3 GTPase activating protein catalytic subunit 1)
- CYLC1 (cylicin 1)
- FAN1 (FANCD2 and FANCI associated nuclease 1)
- KCND3 (potassium voltage-gated channel subfamily D member 3)
- SOSTDC1 (sclerostin domain containing 1)
- SBK1 (SH3 domain binding kinase 1)
- TRARG1 (trafficking regulator of GLUT4 (SLC2A4) 1 (gene/pseudogene))

Gene list: Corneal ectasia
